Organism: Homo sapiens
Source: Enrichr library DSigDB
Set type: genes related to a drug: targets, kinase assay hits, perturbation signatures and literature links
Resource: http://tanlab.ucdenver.edu/DSigDB/DSigDBv1.0/

Genes (20):
- AR (androgen receptor)
- BCL2 (BCL2 apoptosis regulator)
- CHRM5 (cholinergic receptor muscarinic 5)
- CYP19A1 (cytochrome P450 family 19 subfamily A member 1)
- ESR1 (estrogen receptor 1)
- GALR3 (galanin receptor 3)
- KCNQ1 (potassium voltage-gated channel subfamily Q member 1)
- NFE2L2 (NFE2 like bZIP transcription factor 2)
- NOD1 (nucleotide binding oligomerization domain containing 1)
- NOD2 (nucleotide binding oligomerization domain containing 2)
- NR2E3 (nuclear receptor subfamily 2 group E member 3)
- NR2F2 (nuclear receptor subfamily 2 group F member 2)
- NR5A1 (nuclear receptor subfamily 5 group A member 1)
- NR5A2 (nuclear receptor subfamily 5 group A member 2)
- ODC1 (ornithine decarboxylase 1)
- PARP1 (poly(ADP-ribose) polymerase 1)
- PPARG (peroxisome proliferator activated receptor gamma)
- SNCA (synuclein alpha)
- TDP1 (tyrosyl-DNA phosphodiesterase 1)
- VDR (vitamin D receptor)

Gene set: Pyridaben CTD 00003936
